SOX11 human tf ARCHS4 coexpression
Homo sapiens, Enrichr library ARCHS4 TFs Coexp

Set type: genes whose expression correlates most with the named gene across public RNA-seq samples
Resource: http://amp.pharm.mssm.edu/archs4

Genes (299):
AASDHPPT, ABI2, AC007906.1, ACTL6B, ACVR2A, ADD2, AGO1, AKAP6, AKAP9, AL365202.1, AL672296.1, AMER2, ANKRD12, ANKRD13C, ANKRD36, ANKRD46, ARID4B, ARK2C, ARL17B, ARMH4, ASXL3, ATAT1, ATF7IP, ATL1, ATRX,
AUTS2, BAZ2B, BCL11A, BRD3, BTF3L4, C18orf32, C9orf72, CADM1, CALM2, CBX5, CCDC88A, CCDC90B, CCNJ, CD200, CDH2, CDK5R1, CELF5, CEP170, CEP95, CHD7, CLHC1, CLVS1, CRB1, CRMP1, CRYZL1,
CSRNP3, CTNNA2, CXADR, DAAM1, DCC, DCLRE1C, DCX, DLL1, DLX1, DLX2, DLX5, DPYSL2, DPYSL5, DRAXIN, DTD1, DYNC1I2, EFR3B, EIF1B, ELAVL2, ELAVL4, ENAH, EOMES, EPHA4, EPHA5, EPM2AIP1,
ERV3-1, ETNK1, EXOC5, FAM110B, FAM171B, FAM78B, FBXO42, FEZ1, FGD4, FGF13, FNBP1L, FOXG1, FSD1L, FXYD6, FZD3, GDAP1, GDAP1L1, GDPD1, GNG2, GPHN, GPR137C, GRIA1, GSTA4, H2BW2, HDAC2,
HNRNPH1, HSDL1, HSF2, IFT81, INA, IQCF3, JAKMIP2, JPT1, KDM5B, KIAA0408, KIAA1549, KIDINS220, KIF21A, KIF3A, KLC1, KLHL28, KLHL7, KMT2E, LCOR, LLNLF-187D8.1, LRP12, LRRC49, LRRC55, LRRC7, LUC7L,
LYSMD1, MACROH2A2, MAGED4, MAGED4B, MAGI2, MAP1B, MAP2, MAP3K13, MAP6, MAPK10, MAPK1IP1L, MARCHF6, MARCKS, MARK1, MIR1915HG, MLLT11, MON2, MORF4L1, MPP3, MPPED2, MSANTD4, MYEF2, MYT1, MYT1L, NCAM1,
NDUFAF4P4, NECTIN4-AS1, NEDD4L, NELL2, NFIA, NFIB, NHSL1, NKX2-1, NOL4, NOL4L, NOVA1, NREP, NRXN3, NTM, NUDT3, OSBPL9P4, PABPC1P11, PAFAH1B2, PAFAH1B3, PAK3, PAK5, PAPOLG, PCDHA10, PCDHB2, PDS5B,
PFN2, PGAP1, PHF21B, PHIP, PIK3R3, PKIA, POU3F2, POU3F3, POU3F4, PTPRO, RAB33A, RBFOX2, RCN2, RFX3, RIC3, RIMKLB, RO60, RP11-1264N5.1, RP11-307A17.2, RP11-330C7.3, RP11-749H20.3, RP11-841C19.1, RP11-927P21.8, RP3-403A15.5, RP3-449O17.1,
RTN1, RUFY2, RUFY3, RUNX1T1, SANBR, SBNO1, SCN3A, SETBP1, SEZ6, SHISA2, SKA2, SKIDA1, SLC16A14, SLC17A6, SLC44A5, SLC6A15, SLCO5A1, SLITRK1, SMAD9, SMARCE1, SNAPC3, SNRPEP10, SNRPGP10, SOX4, SRGAP1,
SRGAP3, SRP14, SRP9, SRSF12, SSBP2, ST18, ST8SIA2, STAU2, STMN1, SVBP, TAGLN3, TCEAL7, TCF4, TERF2IP, TIA1, TMEM169, TMEM270, TMEM35A, TMSB15A, TMSB15B, TP53BP1, TRA2A, TRIM13, TRIM2, TRIM36,
TRO, TSPAN6, TTC3, TUBA1A, TUBB2A, TUBB2B, TUBB3, TUT4, U2SURP, UBE2E3, UBE2Q2P2, USP11, VEZT, VN1R76P, WASF1, WNK3, WSB1, WTAP, XPR1, YPEL1, YWHAQ, ZBTB41, ZC2HC1A, ZC4H2, ZDHHC15,
ZFP37, ZNF117, ZNF253, ZNF254, ZNF286A, ZNF286B, ZNF292, ZNF300, ZNF382, ZNF43, ZNF462, ZNF471, ZNF532, ZNF536, ZNF605, ZNF627, ZNF675, ZNF7, ZNF714, ZNF737, ZNF738, ZNF821, ZNF84, ZNF91
